Organism: Rattus norvegicus
Source: miEAA, miRBase Seed family mature

microRNAs (1):
rno-miR-150-5p

microRNA set: CUCCCAA
